Transcription factor: KLF13 (KLF transcription factor 13)
Species: Homo sapiens
Database: DoRothEA
Confidence scale: A (highest, curated) to E (lowest, predicted from motifs or co-expression)

Confidence C, negative mode of regulation (31):
- AP3D1 (adaptor related protein complex 3 subunit delta 1)
- ARID1A (AT-rich interaction domain 1A)
- ARRDC2 (arrestin domain containing 2)
- ATP6V0D1 (ATPase H+ transporting V0 subunit d1)
- BCL9L (BCL9 like)
- DNAJB1 (DnaJ heat shock protein family (Hsp40) member B1)
- EML2 (EMAP like 2)
- ERCC1 (ERCC excision repair 1, endonuclease non-catalytic subunit)
- FASN (fatty acid synthase)
- FCHO1 (FCH and mu domain containing endocytic adaptor 1)
- FKBP5 (FKBP prolyl isomerase 5)
- FSCN1 (fascin actin-bundling protein 1)
- JADE1 (jade family PHD finger 1)
- KLHL21 (kelch like family member 21)
- LTBP4 (latent transforming growth factor beta binding protein 4)
- NDST1 (N-deacetylase and N-sulfotransferase 1)
- NFIC (nuclear factor I C)
- OAZ1 (ornithine decarboxylase antizyme 1)
- PISD (phosphatidylserine decarboxylase)
- PKNOX1 (PBX/knotted 1 homeobox 1)
- PLEC (plectin)
- PTOV1 (PTOV1 extended AT-hook containing adaptor protein)
- RAPGEF3 (Rap guanine nucleotide exchange factor 3)
- RCSD1 (RCSD domain containing 1)
- REST (RE1 silencing transcription factor)
- SAMD11 (sterile alpha motif domain containing 11)
- SEPTIN9 (septin 9)
- SLC1A5 (solute carrier family 1 member 5)
- SNX8 (sorting nexin 8)
- TBC1D14 (TBC1 domain family member 14)
- TYRO3 (TYRO3 protein tyrosine kinase)
